GO term: centrosome localization
Species: Danio rerio
Database: Gene Ontology annotations
Description: Any process in which a centrosome is transported to, and/or maintained in, a specific location within the cell.
Identifier: GO:0051642
Synonyms: centrosome localisation; establishment and maintenance of centrosome localization
Parent terms: is a microtubule organizing center localization
Child terms with annotated genes: establishment of centrosome localization (1); maintenance of centrosome location (2)
Aspect: biological process
Evidence codes: IBA biological aspect of ancestor

Genes annotated directly: involved in, IBA (4):
ndel1b, syne1a, ints13, ndel1a

Further genes annotated to more specific terms (3):
- pard3ab (par-3 family cell polarity regulator alpha, b)
- spout1 (SPOUT domain containing methyltransferase 1)
- tbccd1 (TBCC domain containing 1)
